# GO0071565 nbaf complex

Organism: Homo sapiens
Source: miEAA, miRWalk GO mature

microRNAs (46):
hsa-let-7b-5p, hsa-let-7c-5p, hsa-let-7e-5p, hsa-let-7f-5p, hsa-miR-1-3p, hsa-miR-101-3p, hsa-miR-103a-3p, hsa-miR-124-3p, hsa-miR-1260b, hsa-miR-155-5p, hsa-miR-16-5p, hsa-miR-181a-2-3p, hsa-miR-186-5p, hsa-miR-18a-3p, hsa-miR-192-5p, hsa-miR-193b-3p, hsa-miR-199a-3p, hsa-miR-199a-5p, hsa-miR-19b-3p, hsa-miR-21-5p, hsa-miR-212-3p, hsa-miR-215-5p, hsa-miR-221-3p, hsa-miR-222-3p, hsa-miR-223-3p,
hsa-miR-26b-5p, hsa-miR-27b-3p, hsa-miR-296-3p, hsa-miR-29b-3p, hsa-miR-30c-5p, hsa-miR-320a-3p, hsa-miR-324-3p, hsa-miR-328-3p, hsa-miR-331-3p, hsa-miR-342-5p, hsa-miR-34a-5p, hsa-miR-423-3p, hsa-miR-425-5p, hsa-miR-484, hsa-miR-615-3p, hsa-miR-7-5p, hsa-miR-744-5p, hsa-miR-877-3p, hsa-miR-92a-3p, hsa-miR-92b-3p, hsa-miR-98-5p
